# normal growth on ethyl methanesulfonate

Organism: Schizosaccharomyces pombe
Source: PomBase single-locus phenotype annotations

A phenotype in which vegetative cell population growth is normal (i.e. indistinguishable from wild type) in a medium containing ethyl methanesulfonate.

Genes whose perturbation gives this phenotype (1):
- pnk1 (DNA kinase/phosphatase Pnk1): pnk1-K269R (amino_acid_mutation, Not assayed or wild type, cell growth assay) PMID:22748672; pnk1delta11-48 (partial_amino_acid_deletion, Not assayed or wild type, cell growth assay) PMID:22748672; pnk1deltaKD (partial_amino_acid_deletion, Not assayed or wild type, cell growth assay) PMID:22748672; 1 more

Identifier: FYPO:0002168
Synonyms: normal cell population growth in presence of ethyl methanesulfonate; normal cell population growth on EMS; normal cell population growth on ethyl methanesulfonate; normal growth on ethyl methanesulphonate; normal vegetative cell population growth on ethyl methanesulfonate
Parent terms: is a normal vegetative cell population growth
